Organism: Aspergillus nidulans FGSC A4
Source: Gene Ontology annotations
Aspect: molecular function
Evidence codes: IBA biological aspect of ancestor; IEA electronic annotation

Genes annotated directly (2):
- eaf3: enables, IBA
- aof2 (putative lysine-specific histone demethylase Aof2): enables, IEA

GO term: promoter-specific chromatin binding
Binding to a section of chromatin that is associated with gene promoter sequences of DNA.
Identifier: GO:1990841
Parent terms: is a chromatin binding
